absent inner hair cell kinocilia
Mus musculus, Mouse Genome Informatics, Mammalian Phenotype annotations of single-gene genotypes

absence of the nonmotile primary cilium that is found at the apical surface of inner hair cells

Identifier: MP:0011063
Parent terms: is a abnormal inner hair cell kinocilium morphology

Genes whose perturbation gives this phenotype (1):
- Grxcr1 (glutaredoxin, cysteine rich 1): Grxcr1<pi>/Grxcr1<pi> PMID:11276175
